Organism: Rattus norvegicus
Source: Gene Ontology annotations
Aspect: biological process
Evidence codes: IEA electronic annotation; ISO sequence orthology

Genes annotated directly (6):
- Urah (urate (5-hydroxyiso-) hydrolase): involved in, IEA
- Pnp (purine nucleoside phosphorylase): acts upstream of or within, ISO | involved in, ISO
- Xdh (xanthine dehydrogenase): involved in, ISO
- Ada (adenosine deaminase): involved in, ISO
- Nt5c (5', 3'-nucleotidase, cytosolic): involved in, ISO
- Nt5c1a (5'-nucleotidase, cytosolic IA): acts upstream of or within, ISO | involved in, IEA; ISO

GO term: dAMP catabolic process
The chemical reactions and pathways resulting in the breakdown of dAMP, deoxyadenosine monophosphate (2'-deoxyadenosine 5'-phosphate).
Identifier: GO:0046059
Synonyms: dAMP breakdown; dAMP catabolism; dAMP degradation
Parent terms: is a purine deoxyribonucleotide catabolic process; is a purine deoxyribonucleoside monophosphate catabolic process; is a dAMP metabolic process
